GO term: efflux transmembrane transporter activity
Species: Bos taurus
Database: Gene Ontology annotations
Description: Enables the transfer of a specific substance or related group of substances from the inside of the cell to the outside of the cell across a membrane.
Identifier: GO:0015562
Synonyms: efflux permease activity; efflux transporter activity
Parent terms: is a transmembrane transporter activity
Child terms with annotated genes: borate efflux transmembrane transporter activity (1)
Aspect: molecular function
Evidence codes: IBA biological aspect of ancestor; IEA electronic annotation; ISS sequence or structural similarity

Genes annotated directly (1):
- ABCG2 (ATP binding cassette subfamily G member 2): enables, IEA; ISS; IBA

Genes annotated directly: enables, IEA (8):
SLC22A2, ABCB5, SLC29A4, ABCC5, GJA1, SLC27A1, SLC17A3, XPR1

Further genes annotated to more specific terms (1):
- SLC4A11 (solute carrier family 4 member 11)
